PMC7674767 F1
Homo sapiens, Enrichr library PFOCR Pathways 2023

Study: PMC7674767
Set type: genes read from a pathway figure of a published paper
Resource: https://pfocr.wikipathways.org/

Genes (10):
- BIK (BCL2 interacting killer)
- BMF (Bcl2 modifying factor)
- BAX (BCL2 associated X, apoptosis regulator)
- MCL1 (MCL1 apoptosis regulator, BCL2 family member)
- BID (BH3 interacting domain death agonist)
- BAD (BCL2 associated agonist of cell death)
- APAF1 (apoptotic peptidase activating factor 1)
- BOK (BCL2 family apoptosis regulator BOK)
- BCL2 (BCL2 apoptosis regulator)
- HRK (harakiri, BCL2 interacting protein)
